Polr3k
Mus musculus, miEAA, miRTarBase mature

microRNAs (8):
- mmu-miR-127-3p
- mmu-miR-466g
- mmu-miR-9-5p
- mmu-miR-717
- mmu-miR-329-3p
- mmu-miR-362-3p
- mmu-miR-3097-3p
- mmu-miR-17-5p
